Organism: Homo sapiens
Source: DSigDB
Evidence: PubChem bioassay activity

Targets (2):
- AHR (aryl hydrocarbon receptor): AhR Potency (uM) 29.4844 uM; Potency 48.5577 uM
- ESR1 (estrogen receptor 1): Potency 30.6379 uM

Compound: Tolclofos-methyl
